amino acid transport (GO:0006865)
Drosophila melanogaster, FlyEnrichr library GO Biological Process 2018

Set type: genes annotated to a Gene Ontology biological process

Genes (39):
acs, CG12531, CG12773, CG13248, CG13384, CG13743, CG15279, CG1607, CG1628, CG16700, CG1698, CG30394, CG32079, CG4476, CG4991, CG5535, CG7255, CG7888, CG8785, CG8850, ChT, Ctns, Gat, gb, JhI-21,
kcc, List, mah, mnd, NAAT1, Ncc69, NKCC, path, polyph, sbm, slif, Synj, tadr, VGAT
